microRNA: hsa-miR-624-3p
Species: Homo sapiens
Database: ENCORI (starBase), predicted sites supported by Argonaute CLIP-seq

Targets (1529):
ARID4B, GPALPP1, CBX2, ZNF24, POFUT1, MAPKBP1, ZNF780A, SALL1, GNG12, ARHGEF18, NHSL3, ATP11A, GANAB, NOP9, ARPC4, METAP1, GCC2, MARCKS, SNRPB, APLP2, NCOA7, ADGRF5, TM9SF4, CDK19, CNOT11,
NTN4, STOM, MAP3K3, ITGA8, UBE2D1, RPS6KA5, ZFP30, OTUD3, ZFX, GSK3A, ANAPC13, RPAIN, GADD45B, SHOC2, PRKACB, MRPL28, PNPO, ARGLU1, SPTBN1, WDR1, BTBD3, DPYSL3, AC009879.3, ADCK2, SGK1,
ZCCHC3, PGM2L1, TJP1, SLC7A2, SERAC1, HSPA4L, ZMYM2, PPP6R3, PIGS, PIK3C2B, SLF2, SS18, STK38, OSBP, BCAT2, MEAF6, LRIF1, PTP4A2, GLE1, VGLL3, COPG1, SAMD10, PCDHGB4, MGAT4A, ATP6V1C1,
LUZP1, DLG3, ENPP2, GK5, SLITRK6, NUFIP2, CCDC137, APH1A, UNKL, ARL2BP, SLC20A1, ITGA2, KIF1B, FBXW7, MCC, USP36, RASA1, GRSF1, ATP1B1, C18orf21, ABL1, MNT, ADAM10, JDP2, TSPAN14,
BCL2L11, WTAP, MAP2K4, ESYT2, CSGALNACT1, OSBPL8, URM1, WIZ, PTPRF, MYO10, TFG, TNS3, PNRC2, RAB5B, MAT2B, FGFR1, STT3B, SAR1B, S100PBP, NSL1, FMR1, LAT2, DOCK4, PLCB1, CREM,
CHMP4A, HPSE, AL139011.2, CCNL2, CAST, ZBTB34, BCAP31, MARCHF7, TRIM8, GAPVD1, HDIP1, GABRB3, PPP1R14C, SUMO2, FOXP2, DCTN5, AL591806.2, PBDC1, CHMP4B, C1orf216, RAB22A, GPRC5A, TRIM59, UBE2C, TNPO1,
CEP170B, SGMS2, POGLUT3, CAMLG, ONECUT2, ITPRIP, ENSA, USF1, ACTN4, YPEL5, CFLAR, C2CD5, PRMT2IP, CDC42SE2, PYURF, DDAH1, GRHL2, RAPGEF5, GALNT2, MSL1, STIM1, APBB3, WWC3, MEF2C, TNRC6C,
LGI3, PCDHGC3, DGKD, B3GAT3, PLEKHG3, AP2B1, CALCRL, TMEM109, GINS3, MMP3, U2SURP, SLC35F1, CUL4A, PEX19, GABRG2, KIAA1191, RPRD1A, HNRNPA3, MEF2D, MKRN2, VMP1, QDPR, SLC12A2, NDC1, TMEM50A,
PRPS1, RFWD3, STX6, ZC3HAV1, CDIP1, KCTD8, BSN, CLIP1, SON, SLC5A6, EPC2, YTHDF1, UBE2N, TSPAN9, RAB14, VEGFB, CSNK1G1, TNFRSF21, CALD1, ABCC5, SLC25A25, FBN1, NAA60, KRT80, ZNF740,
BBX, MME, QKI, MYDGF, PGF, CEBPA, SDCBP, ICAM1, PACS1, AKAP13, MDK, AC004593.2, GNAI1, PTGS2, PCDHGA12, PCDHGB1, OGT, CKAP2, VCL, CAVIN1, SFXN3, NCLN, FOXJ3, EPM2AIP1, PTMA,
SMAD2, PLCG1, SREBF2, KIFBP, DHX40, ZNF579, AGRN, CEP170, CCND2, PPM1F, SVIL, CISD2, MTSS2, MED16, HIVEP2, DNAJC5, KIAA0319L, MYT1L, TXNRD1, PABPN1, STX3, HGS, LIN7C, SLC25A36, SEC24A,
TGFBR3, MTHFR, RAP2C, BCL2, ORC6, CNNM2, LACTB2, ARL5A, ZNF525, PCDHGA7, PCDH1, RAI14, KCTD12, CCNG1, TBC1D2B, MIER3, LPP, ZKSCAN8, HIC1, NECAP1, TFPI, GRPEL2, POFUT3, SLC35F5, BCOR,
AL445685.3, ERN1, MMP14, MYL12A, STXBP5, SLC12A5, RSRC2, PIP4K2A, ZNF616, ZC3H12C, CTNNB1, NPTX1, CAVIN3, IPO5, GPR3, DCUN1D4, CBLB, DPH1, AHCTF1, RCAN1, OXR1, KAT6A, ADCY6, MYO1C, ZNF451,
ANKRD49, NTRK2, MGAT5, IRGQ, STK25, CLEC11A, DRAM1, EIF5A, SERTAD2, DBNDD1, ZNF512B, DPYSL2, MKI67, DRC8, LGALSL, CNOT6, PALD1, MGAT1, PPCS, NOAZFP, UBE2J1, YWHAQ, LRRFIP2, LONRF2, ATP6V0C,
ATP6AP2, COPS7A, MYCL, LANCL1, CCT6A, SLK, NUDC, B3GNT5, KAZN, SNTB2, DUSP6, RNF38, CDS2, BCORL1, ETV5, REPIN1, CAPZA1, DCBLD2, ADNP2, USP7, CCDC50, RNF103, PCSK6, MTAP, RTF2,
MREG, CWC27, NCALD, POM121, SLC7A1, TP53INP1, PPP6R1, TMED10, MTMR4, FAM107B, EXOC5, FRS2, MSN, AGPAT5, MTCH2, ZBTB4, SOBP, JOSD1, FGD5, PELO, SLC39A10, KDM5B, OTUD4, BMPR2, PRRC1,
OAZ1, BACE2, SPATA2, YTHDF3, ZNF275, VPS13D, NEGR1, TCF4, ZFHX3, ZIC2, CARD8, CDK17, ACVR2B, RGMB, TCF12, TMEM127, GON4L, PCDHGC5, UBA1, EEF1AKMT2, DCTD, NELFA, ZNF148, PSAP, PPM1B,
SRP72, UNG, MTMR9, AC093525.2, LPCAT1, RNF43, ANGPT2, CLSTN3, TMCC1, COMMD8, ALG9, AC132217.2, ZSWIM6, KLHL31, UBE2J2, NFIC, ARID2, AC004687.2, SERINC1, MN1, SLC45A4, ATP2B2, MAP4, CPA4, PTBP3,
TAF5L, GPATCH8, WEE1, FYTTD1, ABHD2, COLGALT1, SHE, ATP6V1B2, FOXP1, POM121C, SLC23A2, CD93, NEBL, C8orf34, ZFYVE21, COL1A1, UBE3A, RBM5, SORT1, EOLA1, GCH1, PRDM1, PARP14, AREL1, ARFGAP1,
SOX4, SNTB1, RNF169, TBX3, AAK1, WBP2, BLTP3A, ASPH, AKAP11, SOCS5, ATXN1, THY1, CCDC121, ZBTB41, TGOLN2, PAPOLA, PKP4, RCC2, ZNF485, TCF7L2, GNAI2, ZNF710, SLC22A5, VCP, RNF114,
ORAI2, LEPROTL1, NFYA, CHD9, THBS1, VANGL2, NPEPPS, DAB2, SACK1F, NREP, NUP98, EIF4A2, RHBDD1, GORASP2, NAP1L5, ARF6, TTC1, RELCH, ZC3H7B, RNF185, MED13L, IST1, PCDHGB2, SEPTIN11, PPME1,
MXD4, FNDC3B, NPAT, ZNF609, GLOD4, DPH2, CALCOCO2, CSTF3, AFF1, GLCE, ITPRIPL2, AGAP1, CD99L2, ZBTB38, ITSN1, ENTPD5, QSER1, SPAG16, KICS2, AHR, MRPL19, PCDHGA4, NUAK1, DCAF12, DEK,
KIF3B, EGR2, IGFBP5, CDK6, NUS1, CIRBP, HOMEZ, CPEB3, FOXO1, PNN, ZNF618, CD34, SETD3, PPP1R12B, TGFBR1, TBC1D22A, PROS1, CFAP263, LMAN1, PPIF, PPP3CA, E2F1, ZNF521, FANCF, ZCCHC14,
SCRN1, TRIM36, NAA15, CPD, LRATD2, BRI3BP, SNX4, NAMPT, RASSF2, ZBED4, RRAS2, VDAC3, CTXN1, NR4A2, PAN2, STK40, KDM4A, EFCAB14, SFT2D3, GRM3, EEIG1, RCOR1, DDX10, CMTM4, SMOC2,
MAN1A1, SDC1, MAGT1, ITPRID2, WWC2, CCM2, ZNF714, PHC3, MSANTD4, GSPT2, PDE4D, GTF2E1, SRRM2, TMEM138, SIK3, TMEM229B, EPDR1, ICMT, WNT5A, MLXIP, ADAMTS5, SMARCD1, CCDC12, TBC1D24, SPIN4,
KLC2, ZMIZ2, BCL2L2, ABI2, RPS6KA3, WDR4, PUM1, KLF2, DCUN1D3, LDLR, SFPQ, CHIC1, PPP1R15B, TRIM22, JAG2, BCLAF1, PREPL, GPC4, UBA5, NF2, SMARCAD1, BDNF, CDK2AP2, CMTM3, CHAMP1,
ACSS2, P4HA2, SLC35H1, HS3ST3B1, AL022238.3, SAR1A, BLCAP, ITPR3, PPP1CB, EMC2, SCMH1, CLN8, ZHX3, TXLNA, OPN3, ASB1, NCAM1, CPNE3, TMEM87B, TMEM214, SLC35A4, SRF, N4BP1, TULP3, MEIS2,
KXD1, ATG2B, ERCC6, DUSP10, ADO, FRYL, ZFP90, TOM1L2, KLHL3, ZNF592, RTKN, ATF3, PGAM5, MARCKSL1, CIT, UBE4A, FNBP4, MIER1, BTN2A1, GDA, CBFB, KRIT1, R3HDM1, TTLL12, PCDHGC4,
TOR1B, PLXNA1, ZNF280B, TICRR, ADARB1, SRSF2, RNMT, KHNYN, CBLN2, WIPF2, YWHAG, BUB1B, NFAT5, TEPSIN, MMP15, TACO1, TMEM64, OLIG1, USP48, GATAD2B, MTMR12, R3HDM4, CPTP, SPOPL, TBL1X,
SRP19, NFIB, PPP1R9B, TOMM20, SRXN1, HNRNPA2B1, BOK, RACGAP1, AGL, OTUD6B, ZNF813, STK4, XRCC5, KLF9, AL121758.1, FXR2, DNMT3B, SNX16, HNRNPC, HGSNAT, BSG, POLR1F, LIMS1, G6PD, VAT1,
BPNT2, B4GALT5, OSBPL10, RAB1A, ERI3, BLMH, DSTYK, TNS1, TMOD2, BLOC1S5-TXNDC5, FBXO45, WNK1, PRR13, STXBP1, UBE2K, ZHX2, SRRT, CDC50A, SOS2, EIF4EBP1, ATP7B, NAV2, ARHGAP35, PRAG1, SP1,
HOXA5, AC138811.2, PMEPA1, TMEM25, FDFT1, DCP1A, RBM8A, SFXN5, TACC1, TRPC4AP, MTR, GATAD2A, RUBCN, PTPA, TNFRSF10B, MXI1, PCDHGA9, SLC2A3, PRC1, ZDHHC21, PTAR1, TSC22D1, DOCK1, TMX1, ARRDC3,
ZMYND8, TP53INP2, PCDHGB3, MARCHF6, TRAM2, NR2F6, HSP90AB1, TIAL1, MECOM, DLC1, XPC, RSAD1, THEM6, MAT2A, MTHFD2, SRRM4, MLEC, ALDH9A1, GJB1, TMEM35A, SLC33A1, FYN, ANKRD52, EDC3, VPS29,
HOXB13, MAP1LC3B, ZNF706, PRPF40A, PLK2, MAP1A, ZC3H13, BET1L, ZBTB40, GPATCH2L, BSDC1, CTNND2, MYO6, GTF2A1, CD2AP, PLK1, RAF1, ZBTB6, PRR12, SPTLC1, LAMP2, SKAP2, XRCC6, ZNF692, ZBTB33,
MAML1, SPPL3, SRSF7, PPM1A, MBD1, GIMAP4, LRRC47, AL135905.2, PPIP5K2, FMNL3, SETD2, MIGA1, ERLIN2, MIB1, NFATC1, SYNJ2BP, INSIG1, WDR41, VANGL1, H2BC21, TFCP2, SRSF5, SERBP1, TNRC6B, PHACTR4,
HNRNPUL2, GOLGA1, PDCL, SS18L1, ZNF300, RPS23, TRAF3, CNOT2, NDUFS5, CCND1, RBM26, SNX5, EVI5, ARL10, METTL8, ECHS1, MAPK1, LOXL2, SH3BP2, PMAIP1, CD81, ZNF444, POLR2D, E2F2, CCL22,
S1PR3, ATP5PD, ARAP2, CDK2AP1, FST, RARB, LAMC1, TBC1D10B, PDPR, KMT2D, AASDHPPT, UBE2G1, CXADR, DVL1, DNAJA1, AC068831.6, MAPK1IP1L, MYO9A, NDUFC2, KLHL21, NR1D2, YY1, PFN2, GALNT17, RAN,
USP9X, NFIX, APAF1, SYNPO2, UBE2Z, PTK2, TARDBP, FOXRED2, PCDHGA5, RNF170, CARM1, GNPNAT1, FANCA, LUC7L3, LAGE3, PEF1, SEC23IP, IP6K1, ZNF346, SDAD1, HMOX1, LAPTM4B, REPS1, NAGA, SHC1,
SF1, PSMA4, NOTCH2, MTNAP1, ATF7IP, EXTL2, STARD13, RARG, YWHAH, TK2, MAP4K4, GGA2, TIMP2, CCDC28A, GTF3C1, MBOAT2, RANBP10, PDLIM1, DNAJB14, CSNK1E, PEA15, CCDC25, NUDCD1, RSF1, ESPL1,
MBNL1, CELF1, RBM23, PSAT1, BTG1, EIF4B, DPY19L1, AC005520.1, LRRC20, UBE2V1, BCAS1, GNB4, ZNF410, ERRFI1, DPF2, LPL, YAP1, CLIC4, TMPPE, RBM12, RAPGEF2, STK24, FLRT2, TOR1AIP1, NF1,
DDX5, HIPK1, PGM1, KDR, ARNT2, KMT2C, NUP50, TENT5A, DBI, ERLIN1, PTBP1, XPO7, SLC38A1, RIOK3, ADISSP, CAMSAP1, MON2, HNRNPH2, TAX1BP1, SMARCA1, CHML, CTSD, TXNDC5, ZNF12, CENPB,
TSLIG2, PMVK, CZIB, SH3RF1, PCDHGA1, CTCF, LAPTM5, SLC19A2, LRRC8C, ERGIC1, CDK14, ATP2B1, ALPK3, NUP43, DDX6, NIPSNAP2, LPIN2, MAFG, AFAP1, RFC1, SHROOM2, NAA50, GPR132, CRLF3, FAM13B,
RAB23, JMJD1C, CNPY3, JADE1, FAM169A, B3GLCT, ADD1, KMT5B, SP100, RAC1, RB1CC1, TRIP13, WSB1, CAPRIN2, SC5D, RIMOC1, PFKFB3, HDGFL3, TRIAP1, MTURN, ARPP21, FGFR3, SRGAP2, MDM2, DDX3X,
CEP44, NUDCD3, ZNF770, EPG5, ZNF516, CCDC117, ITGB8, GJC1, CSNK2A1, SPTAN1, PCGF2, PEG10, AMFR, EIF1AX, MKNK2, PCLAF, ETS2, RAB5C, NCK2, ATP7A, GPD2, LBH, GPR153, FYCO1, CCNYL1,
SFN, ZFP36L2, FNBP1, GAPDH, MEF2A, LRP6, CRIP2, ZNF544, ZMYM3, AZIN1, TSPAN3, RAB11FIP5, CBR4, ARL5B, DUS4L-BCAP29, SATB1, RNF122, ZBTB5, ZNF264, KLF4, GDI1, NCAPD2, PABIR2, PCDHGA6, NFKBIZ,
TRIM5, MRRF, IL1A, DCAF8, TBL1XR1, MTMR14, ZFP36L1, LIFR, NELL2, STARD7, MAP2K1, TGM2, IFNAR1, FBXL2, KLF11, GPAT3, KMT2A, ANGPTL2, LRRC58, TTC3, SGSM3, LEMD3, EDEM1, SAT2, ZNF207,
MTRR, FANCI, STARD3NL, PDE4DIP, AKIRIN2, LARP1, RHOG, HEG1, C1orf21, JMY, EWSR1, VPS13B, NETO1, PLEKHA2, VXN, FOXN3, SUPT4H1, CHCHD4, POLR2M, CLUH, ANKRD46, SMAD5, MTCL1, ARID1A, MLLT1,
HSDL1, FARSA, EIF4H, ITGA5, ZNF445, EML4, PDS5A, DNMT3A, LITAF, AGO1, CLIP3, BZW2, CHGA, TMEM86A, SEMA3D, UBXN7, CAPN2, ZFP36, SAMD4A, TM4SF1, EYA4, EPHB4, DPYSL5, SEC14L1, RBM12B,
CEP350, SRSF6, AKAP6, B4GALT1, SELENON, INO80D, ABHD17B, ZER1, RNF217, SMURF1, ZMYM4, TXNDC12, SLC1A4, MICAL3, TNKS2, ATP2A3, PUM2, RASGRP3, CEPT1, EFNB1, PCDHGA11, RIN2, RAB31, BCL2L2-PABPN1, CYP1B1,
SUMF1, HMGXB4, TPBG, SYT4, ARL6IP1, FBLN7, BCL7A, SLC30A7, CLSTN1, SMOX, LIPA, CHN2, ENTPD7, CLCC1, RRM2B, ADNP, GSK3B, IKZF4, PAQR3, RP2, ARHGDIA, IL15RA, ERLEC1, PCDHGA2, NACC1,
MAP3K21, STK39, SBK1, ALDH5A1, ZNF282, RPL27A, TEX261, PARP12, METAP2, PCDHGA8, MCL1, TRAPPC4, STX2, RBBP6, KIF14, ABCD3, AJUBA, EIF3B, NRIP1, CEBPG, EMSY, ARF3, CEP41, GNG4, TXLNG,
WBP1L, DDX21, SLC25A39, SDC4, FBXL20, NT5DC3, PPP2R5C, MFGE8, SPIN1, FNBP1L, AGPS, ADD2, PARD6G, SECISBP2L, IGF2BP1, PPP3R1, STX17, CDC42SE1, CLDN12, PROX1, PSD3, HMG20A, KLF6, MED26, ANKRD50,
NKRF, ARHGAP19, VEZT, LAMA5, TAB2, MAGED1, FKBP5, PTPN1, PIGY, ZFAND3, APEX2, SOX13, PMM2, GMNN, DTX3L, FNDC3A, YOD1, EFHD2, COL12A1, SREK1, ING5, S1PR1, GRM1, TENT4B, USF3,
APC, SMIM3, TUBE1, NDRG1, ATP8B2, PLS3, HCFC1, ANO6, BCL9, PI4KB, PPARGC1B, PCMTD2, CTDSP1, PEDS1-UBE2V1, SLC7A11, RHOBTB3, NPTXR, TTC17, PDXP, PCDHGB7, RNF111, PCDHGA10, GNA12, CYP20A1, DAP3,
UBE2G2, KIF2A, CAPRIN1, RNF138, E2F6, TRAK1, HYCC2, KLF10, DCTN4, ETF1, JTB, POMGNT1, DST, RAPGEF1, TSPYL4, SYNE1, C1orf226, RPL22, HMBOX1, RFX7, PBXIP1, WNK2, MMS22L, ATP5IF1, CBL,
RYBP, SYNGR3, TMEM184B, UBFD1, DIDO1, ADORA2B, ZMYND11, RDX, PARD6B, ITGA3, SORBS1, CASK, OVCA2, EGR1, ZNF529, JPT2, AP1G1, CRKL, SLC1A2, TMEM47, BRD3, PDCD7, SPSB4, SLC30A1, THRAP3,
RBMS1, RBPJ, MAVS, SCAMP4, SRD5A1, FOXO3, SMAD3, LZTS3, LYSMD1, SOX11, ITGAV, RHOT1, GUCY1A1, BAG1, MANBAL, SMG1, ERP29, ENC1, FLRT3, MYO5A, GLI3, AC087632.2, KCTD2, DORIP1, TSTD2,
PIK3R3, RPS6KA2, EDIL3, SLC50A1, STEAP2, MAF, RAP1B, CALCOCO1, PDXK, PCDHGA3, CCNG2, CPLX2, SYNPR, ARHGAP1, HPS3, PCNX1, BCL2L1, TNRC6A, CHUK, PPP2R1B, IL6ST, CUX1, CHST14, UBR4, ZNF202,
NLGN2, SLC4A7, ACTG1, RANBP2, SIX4, COPS7B, TTC14, ANO5, RBM15B, ARPP19, TET3, SPTY2D1, ARHGEF12, LRRC10, NIBAN2, LARP4, ARHGEF7, USP32, EIF1, SOAT1, OGA, YWHAB, ARK2N, BAZ2A, PCDHGB5,
GPAT4, ADCY9, CYBRD1, ERV3-1, DBT, IGF2, MAFB, MOAP1, SEMA6D, MAK, GUCD1, SLC16A1, PEDS1, ZEB2, PTP4A1, TMEM248, RNF149, CDKN1A, STX1A, IFIT5, PCDHGB6, ATP2A2, SEC16A, SELENOI, ULK1,
DBN1, PXN, CARHSP1, PYGB, PFKFB4, GMFB, PYCR2, MMRN2, F11R, PKP2, GCNT2, NPLOC4, CRNKL1, MBP, ARL6IP5, Z83844.2, RFTN1, KPNA6, RNF216, RAD51AP1, CBX5, SPART, TMEM106B, SPEN, GNB1,
KPNA4, TEK, SNX30, ADAM19
